Organism: Homo sapiens
Source: Rat Genome Database disease ontology annotations
Evidence codes: IAGP association of genotype and phenotype; ISS sequence or structural similarity

Genes annotated directly (1):
- GATAD2B (GATA zinc finger domain containing 2B): IAGP from ClinVar; IAGP from OMIM; IAGP from ClinVar PMID:11756549; 3 more

Disease: GAND syndrome
An autosomal dominant intellectual developmental disorder that is characterized by global developmental delay apparent from infancy, with motor delay and moderate to severely impaired intellectual development and that has material basis in an autosomal dominant mutation of the GATAD2B gene on chromosome 1q21.3.
Identifier: DOID:0070048
Synonyms: autosomal dominant intellectual developmental disorder 18; autosomal dominant mental retardation 18; autosomal dominant non-syndromic intellectual disability 18; GAND; MRD18; SEVERE INTELLECTUAL DISABILITY-POOR LANGUAGE-STRABISMUS-GRIMACING FACE-LONG FINGERS SYNDROME
Parent terms: is a autosomal dominant intellectual developmental disorder
